Organism: Homo sapiens
Source: DSigDB
Evidence: PubChem bioassay activity

Targets (1):
- NLRP3 (NLR family pyrin domain containing 3)

Compound: androsterone
